GO term: DNA-templated transcription elongation
Species: Dictyostelium discoideum
Database: Gene Ontology annotations
Description: The extension of an RNA molecule after transcription initiation and promoter clearance at a DNA-dependent RNA polymerase promoter by the addition of ribonucleotides catalyzed by an RNA polymerase.
Identifier: GO:0006354
Synonyms: DNA-dependent transcription, elongation; DNA-templated transcription, elongation; transcription elongation, DNA-dependent; transcriptional elongation, DNA-dependent
Parent terms: is a RNA biosynthetic process; part of DNA-templated transcription
Child terms with annotated genes: maintenance of transcriptional fidelity during transcription elongation (1); transcription elongation by RNA polymerase I (5); transcription elongation by RNA polymerase II (16)
Aspect: biological process
Evidence codes: IBA biological aspect of ancestor; IEA electronic annotation

Genes annotated directly (3):
- rpb2 (RNA polymerase II core subunit): involved in, IBA
- rpc2 (RNA polymerase III, second largest subunit): involved in, IBA
- spt5 (transcription initiation factor Spt5): involved in, IEA

Further genes annotated to more specific terms (20):
- DDB_G0284241 (proteasome component region PCI domain-containing protein)
- adrm1-2 (adhesion regulating molecule family protein)
- adrm1-1 (adhesion regulating molecule family protein)
- paf1 (RNA polymerase II-associated factor 1)
- tcea1 (RNA polymerase II elongation factor)
- rpb9 (RNA polymerase II core subunit)
- rpa43 (RNA polymerase I subunit)
- leo1 (RNA polymerase II complex component)
- rpb5 (RNA polymerase I core subunit)
- spt4 (transcription initiation factor Spt4)
- rpc19 (hypothetical protein)
- elof1 (elongation factor 1)
- spt6 (SH2 domain-containing protein)
- DDB_G0289573 (hypothetical protein)
- ctr9 (RNA polymerase II complex component)
- DDB_G0269992 (hypothetical protein)
- spt16 (FACT complex subunit SPT16)
- rpa49 (hypothetical protein)
- cdc73 (RNA polymerase II complex component)
- rpa2 (RNA polymerase I, second largest subunit)
